# Rab protein signal transduction (GO:0032482)

Organism: Caenorhabditis elegans
Source: WormEnrichr library GO Biological Process AutoRIF
Set type: genes linked to the term through PubMed papers that mention both

Genes (101):
- aex-3 (MAP kinase-activating death domain protein)
- aex-6 (small monomeric GTPase)
- apm-3 (MHD domain-containing protein)
- bkip-1 (BK channel Interacting Protein)
- cav-1 (Caveolin;Caveolin-1)
- cav-2 (Caveolin-2)
- cdc-42 (Cell division control protein 42 homolog)
- cdh-3 (Cadherin-3)
- ced-1 (Cell death abnormality protein 1)
- ced-10 (Ras-related protein ced-10)
- ced-6 (Cell death protein 6)
- clic-1 (Clathrin light chain)
- cup-5 (Polycystin cation channel PKD1/PKD2 domain-containing protein)
- dab-1 (PID domain-containing protein)
- daf-2 (Insulin-like receptor subunit beta;Protein kinase domain-containing protein;receptor protein-tyrosine kinase)
- daf-3 (Smad protein daf-3)
- dkf-1 (Serine/threonine-protein kinase dkf-1)
- dpy-23 (AP-2 complex subunit mu)
- dyn-1 (Dynamin)
- egl-19 (Voltage-dependent L-type calcium channel subunit alpha)
- egl-4 (cGMP-dependent protein kinase;cGMP-dependent protein kinase egl-4)
- egl-43 (Zinc finger protein egl-43)
- epg-7 (Autophagy-related protein 11 C-terminal domain-containing protein)
- eva-1 (Protein eva-1;SUEL-type lectin domain-containing protein)
- exp-1 (Gamma-aminobutyric acid receptor exp-1)
- F46C5.9 (WD_REPEATS_REGION domain-containing protein)
- fos-1 (Transcription factor fos-1)
- fsn-1 (F-box/SPRY domain-containing protein 1)
- glb-1 (Globin-like protein)
- gld-1 (Female germline-specific tumor suppressor gld-1)
- glo-1 (Ras-related protein Rab)
- glo-4 (X-linked retinitis pigmentosa GTPase regulator homolog)
- glr-1 (Glutamate receptor 1)
- gsa-1 (Guanine nucleotide-binding protein G(s) subunit alpha)
- hal-3 (uncharacterized protein)
- hgrs-1 (Hepatocyte growth factor-regulated tyrosine kinase substrate)
- him-4 (EGF-like domain-containing protein;Ig-like domain-containing protein)
- hlh-30 (Helix-loop-helix protein 30)
- ife-1 (Eukaryotic translation initiation factor 4E-1;eIF-4F 25 kDa subunit)
- ife-5 (Eukaryotic translation initiation factor 4E-5)
- ifta-2 (Intraflagellar transport associated protein 2)
- ins-18 (INSulin related)
- inx-19 (Innexin-19)
- ipla-2 (Intracellular phospholipase A2)
- let-23 (Receptor tyrosine-protein kinase let-23;receptor protein-tyrosine kinase)
- let-363 (Target of rapamycin homolog)
- lgg-1 (Protein lgg-1)
- lin-3 (EGF-like domain-containing protein;Protein lin-3)
- lst-4 (PX domain-containing protein;Sorting nexin lst-4)
- madd-3 (Protein kinase domain-containing protein;putative dual specificity protein kinase madd-3)
- madd-4 (Protein madd-4)
- mbl-1 (Muscleblind-like protein)
- mig-10 (Abnormal cell migration protein 10)
- nhr-49 (NR LBD domain-containing protein;Nuclear hormone receptor family member nhr-49)
- pdr-1 (E3 ubiquitin-protein ligase parkin;RBR-type E3 ubiquitin transferase;Ubiquitin-like domain-containing protein)
- pmk-3 (Mitogen-activated protein kinase pmk-3;mitogen-activated protein kinase)
- ppk-3 (1-phosphatidylinositol-3-phosphate 5-kinase)
- rab-11.1 (Ras-related protein rab-11.1)
- rab-3 (Ras-related protein Rab-3)
- rab-5 (small monomeric GTPase)
- rab-7 (Ras-related protein Rab-7a)
- rabs-5 (FYVE-type domain-containing protein)
- rabx-5 (Rab5 GDP/GTP exchange factor)
- ran-1 (GTP-binding nuclear protein ran-1)
- rbf-1 (Rabphilin-1)
- rbg-3 (Rab-GAP TBC domain-containing protein)
- rme-1 (Dynamin-type G domain-containing protein)
- rme-6 (Receptor-mediated endocytosis protein 6)
- rnp-3 (RRM domain-containing protein)
- rpm-1 (E3 ubiquitin-protein ligase rpm-1)
- rsef-1 (Ras and EF-hand domain-containing protein homolog)
- sax-7 (Fibronectin type-III domain-containing protein;Neuroglian)
- sli-1 (E3 ubiquitin-protein ligase CBL)
- slo-2 (RCK N-terminal domain-containing protein)
- snt-1 (C2 domain-containing protein;Synaptotagmin-1)
- snx-1 (PX domain-containing protein)
- snx-6 (PX domain-containing protein;Sorting nexin/Vps5-like C-terminal domain-containing protein)
- sph-1 (MARVEL domain-containing protein)
- syd-2 (Liprin-alpha)
- tbc-2 (PH domain-containing protein)
- tub-1 (Tubby protein homolog 1)
- unc-10 (Rab-3-interacting molecule unc-10)
- unc-108 (Ras-related protein Rab-2)
- unc-11 (Phosphatidylinositol-binding clathrin assembly protein unc-11)
- unc-116 (Kinesin heavy chain)
- unc-13 (Phorbol ester/diacylglycerol-binding protein unc-13;Protein kinase C)
- unc-18 (Acetylcholine regulator unc-18)
- unc-2 (Voltage-dependent calcium channel type A subunit alpha-1)
- unc-29 (Acetylcholine receptor subunit beta-type unc-29)
- unc-31 (Calcium-dependent secretion activator)
- unc-40 (Netrin receptor unc-40)
- unc-53 (Adapter protein unc-53;Calponin-homology (CH) domain-containing protein)
- unc-63 (Acetylcholine receptor subunit alpha-type unc-63)
- unc-64 (Syntaxin-1A homolog)
- unc-73 (CRAL-TRIO domain-containing protein;DH domain-containing protein;Rho guanine nucleotide exchange factor 26;Triple functional domain protein)
- vab-1 (Ephrin receptor 1)
- vpr-1 (Major sperm protein)
- vps-45 (Vacuolar protein sorting-associated protein 45)
- wsp-1 (CRIB domain-containing protein)
- ykt-6 (synaptobrevin family protein)
- zmp-1 (Matrix metalloproteinase-A)
